Organism: Mus musculus
Source: miEAA, miRPathDB GO Cellular component mature

microRNAs (1):
- mmu-miR-142a-5p

microRNA set: basal plasma membrane
